Organism: Macaca mulatta
Source: Gene Ontology annotations
Aspect: biological process
Evidence codes: IBA biological aspect of ancestor; IEA electronic annotation

Genes annotated directly (2):
- INTU: involved in, IEA
- VANGL2: involved in, IBA; IEA

Further genes annotated to more specific terms (3):
BRSK1, PAFAH1B1, WDR1

GO term: establishment of planar polarity
Coordinated organization of groups of cells in the plane of an epithelium, such that they all orient to similar coordinates.
Identifier: GO:0001736
Parent terms: is a establishment of tissue polarity; part of morphogenesis of a polarized epithelium
Child terms with annotated genes: establishment of planar polarity of follicular epithelium (1); establishment of planar polarity of embryonic epithelium (1); microtubule cytoskeleton organization involved in establishment of planar polarity (2)
